Organism: Rattus norvegicus
Source: Reactome, Enrichment Map gene sets
Note: members projected from human orthologs

Genes (31):
Ap2a1 Epb41l1 Myo6 Dlg4 Camk2d Gria2 Nsf Gria1 Cacng3 Tspan7 Grip1 Prkca Ap2b1 Cacng8 Camk2b Gria3 Prkcg Dlg1 Pick1 Camk2a Ap2a2 Ap2s1 Cacng4 Gria4 Mdm2
Camk2g Ap2m1 Cacng2 Grip2 Akap5 Prkcb

Pathway: Trafficking of AMPA receptors
Identifier: 10185477
